Organism: Homo sapiens
Source: Enrichr library Cancer Cell Line Encyclopedia
Set type: genes highly expressed in a cancer cell line relative to other lines
Resource: https://portals.broadinstitute.org/ccle/home

Genes (158):
ALDH7A1 ANKRD34A ANKRD45 AP4M1 ARID5B ARMCX4 ART5 ARX ATCAY C17orf100 C6orf118 C7orf57 CACNA2D2 CCDC140 CCDC158 CCDC42 CCDC8 CCDC87 CCNB3 CDIN1 CDO1 CENPI CEP162 CFAP206 CFAP74
CFAP96 CHD5 CHM CIMAP3 CLDN6 COLGALT2 CTCFL CYP2E1 DDX43 DPEP3 DPPA2 DRC1 DVL2 ECEL1 EFHC2 ELFN1 ERBB4 FAM9C FBXO15 FGF11 FGG FIGN FOXG1 FSTL5 GALNT16
GALNT17 GAP43 GLI1 GMNC GPRASP1 GPRASP3 GPS2 HBQ1 HGC6.3 IHO1 IQUB KCNH5 KCNIP2 KCNIP4 KCNQ2 KCTD11 KIAA0753 KIF1A LCA5 LINC01551 LOC100128840 LOC100192378 LOC100287765 LOC100505666 LOC100505930
LOC100505942 LOC100506108 LOC100506409 LOC100506419 LOC100506622 LOC100506847 LOC100507077 LOC100507186 LOC100507563 LOC154092 LOC400680 LRRC4C LRRC73 LSAMP MAGEE2 MAMSTR MEIOB MGC45800 MSH4 MYO16 MYOM1 NEURL4 NEXMIF NPAS3 NR2E1
NR2F1 OCA2 ODAD1 ODZ3 OR3A1 PACRG PALM3 PDE6B PLEKHG1 PLK5 PNLDC1 POPDC1-AS1 PRTG PURG RAB42 RAPGEF2 RFX4 RIBC1 RIC8B RPS6KA6 RSPH9 RSPO3 SAGE1 SENP3 SFRP4
SFTA1P SGCG SIX3 SKIDA1 SLC38A4 SLC7A10 SLF1 SOX2 SPATA6 STGC3 STMN2 SUN3 TAF6 TAF7L TDRD9 TEK TMEM221 TMEM266 TRMT2B USP51 VPS33A VTA1 WNK3 YBX2 ZFP2
ZMAT1 ZMYND10 ZNF233 ZNF560 ZNF781 ZNF835 ZNF876P ZXDA

Gene list: NCIH841 LUNG
